# PMC4131434 F4

Organism: Homo sapiens
Source: Enrichr library PFOCR Pathways 2023
Set type: genes read from a pathway figure of a published paper
Resource: https://pfocr.wikipathways.org/

Genes (15):
IFI204, IFI213, MNDAL, IFI209, IFI208, IFI203-PS, IFI206, IFI203, TBK1, IFI207, IFI214, IFI211, IFI205, IRF3, CGAS

Study: PMC4131434
